Organism: Homo sapiens
Source: Enrichr library huMAP
Set type: proteins that physically interact with the named protein or belong to its complex
Resource: http://proteincomplexes.org/

Genes (14):
- DDX47 (DEAD-box helicase 47)
- FAU (FAU ubiquitin like and ribosomal protein S30 fusion)
- G3BP1 (G3BP stress granule assembly factor 1)
- PES1 (pescadillo ribosomal biogenesis factor 1)
- RIOX2 (ribosomal oxygenase 2)
- RPF2 (ribosome production factor 2 homolog)
- RPL21 (ribosomal protein L21)
- RPL27A (ribosomal protein L27a)
- RPL3 (ribosomal protein L3)
- RPS15A (ribosomal protein S15a)
- RPS3 (ribosomal protein S3)
- RPS5 (ribosomal protein S5)
- RPS9 (ribosomal protein S9)
- TUFM (Tu translation elongation factor, mitochondrial)

Set: RPL11
